Organism: Mus musculus
Source: miEAA, miRWalk GO mature

microRNAs (2):
- mmu-miR-21a-5p
- mmu-miR-31-5p

microRNA set: GO0060541 respiratory system development
